Organism: Aspergillus nidulans FGSC A4
Source: Gene Ontology annotations
Aspect: molecular function
Evidence codes: IBA biological aspect of ancestor

Genes annotated directly (1):
- ANIA_01782 (SIR2 family NAD-dependent protein deacylase): enables, IBA

GO term: protein-glutaryllysine deglutarylase activity
Catalysis of the reaction: N(6)-glutaryl-L-lysyl-[protein] + NAD+ + H2O = 2''-O-glutaryl-ADP-D-ribose + nicotinamide + L-lysyl-[protein].
Identifier: GO:0061697
Parent terms: is a NAD-dependent protein lysine deacylase activity
